Compound: PD189984
Species: Homo sapiens
Database: Probes & Drugs

Targets (8):
- SCN10A (sodium voltage-gated channel alpha subunit 10): biochemical pActivity 4.55; cellular pActivity 4.55
- SCN1A (sodium voltage-gated channel alpha subunit 1): biochemical pActivity 4.68; cellular pActivity 4.68
- SCN2A (sodium voltage-gated channel alpha subunit 2): biochemical pActivity 4.34; cellular pActivity 4.34
- SCN3A (sodium voltage-gated channel alpha subunit 3): biochemical pActivity 4.66; cellular pActivity 4.66
- SCN4A (sodium voltage-gated channel alpha subunit 4): biochemical pActivity 4.44; cellular pActivity 4.44
- SCN5A (sodium voltage-gated channel alpha subunit 5): biochemical pActivity 4.44; cellular pActivity 4.44
- SCN8A (sodium voltage-gated channel alpha subunit 8): biochemical pActivity 4.62; cellular pActivity 4.62
- SCN9A (sodium voltage-gated channel alpha subunit 9): biochemical pActivity 4.55; cellular pActivity 4.55
